Set: hsa-miR-3617
Species: Homo sapiens
Database: Harmonizome dataset TargetScan Predicted Nonconserved microRNA Targets
Link: http://www.targetscan.org/cgi-bin/targetscan/vert_70/targetscan.cgi?mirg=hsa-miR-3617
Set type: microRNA
Association: target gene-microRNA associations predicted using nonconserved miRNA seed sequences
Measurement: association by computational motif search

Genes (547):
LYSMD2 ARHGAP32 UBR5 SERPINB1 WBP4 LRRC2 DNAJC12 EAF2 CD8B GCKR KCNK1 LZTFL1 ZNF677 CEP97 SYDE2 FAM47B CCR6 CPED1 DCAF4L2 TTC14 MAL IL18R1 PAK2 PTGR1 SDR42E1
DENND1B TCTN2 TRIM10 STON1 SNX9 DEPDC1B PMAIP1 PLA2R1 PTPRC GPALPP1 PRSS12 FXN TMED5 STIL MBNL3 RNF17 SEC14L1 MYOZ2 METTL21A USP45 DTX3L UTP25 HIGD1A RGL1 CACNB1
DZIP3 UTP18 BLOC1S2 RAD9B C1orf174 IPO7 ERO1A DNAJC21 GAPT DOK6 COL12A1 ST8SIA3 GABRA4 KLHL24 ATP5MC3 ZBTB26 USP33 EXOC5 BTLA ATP6V1C2 PUS7L PLXNB3 PROSER2 LDLR CRPPA
HPCAL4 TMPRSS11B UBE2D1 THAP5 BRWD1 AHCTF1 KIF20B AGBL1 ATG12 POLR1G RRS1 C10orf88 PPIA ZC3HAV1 SNRPD1 ZNF267 MAX BAZ1A H6PD ALDH3A2 DMAC1 GRIN2A KIAA1217 DCAF10 PLK2
NIPSNAP3A TRAK1 UPRT HILPDA MRPL22 RASSF5 SOX30 CALD1 PALLD GPC5 MFAP5 TRABD ZNF714 XCL2 LYZL1 KRT80 TRUB1 LAMA3 LEKR1 DTWD1 HTR2A EFCAB13 MASP1 IL9 ZRANB2
TMEM68 MYO5C GORASP2 CDCA5 CYP24A1 BTNL9 F3 SLC22A16 RBMX2 METTL14 MAL2 CDH8 PCDH9 PAX3 TRIM51 VOPP1 CCT6B IMMP2L SRP72 XCL1 CD8A ALG6 NR2C1 DEFB132 GIMAP6
ZUP1 RUNDC1 CLDND1 SORCS3 LXN SYCP2 MS4A6A ALCAM SCGB2A2 ADAT2 RECK RNASE11 LORICRIN ANG SLC10A7 ZNF26 SMAD2 GLRX2 GRK5 SELENOP MIMS1 SLC17A5 SPINK8 CARF TMTC4
COL24A1 HACD4 CARNMT1 TAFA1 ZC2HC1A KRABD5 ALDH1A3 NLRP7 PTPDC1 XPO4 MAP4K5 TRIM49D1 LRRC34 FBXL4 GNG12 OTUD4 FAM221A CMTM8 ADAM9 ZHX1 TMEM117 CD276 CELF1 GSTA4 SYCP2L
PRR23A TMEM232 PODXL SRSF5 ZNF599 OXGR1 FAM162B TBC1D15 MAU2 PCDHB9 PCDHA1 RPP30 AGO2 RAP2C NTAQ1 LMO7 RIPOR1 SLC25A40 MAGEE1 PGR TLNRD1 GBE1 AFAP1L2 LCA5 ETAA1
SETDB2 CCNG2 SLC7A11 SRSF8 COL19A1 STAP1 STK17A TMLHE TPM3 TGFBR1 SLC35G1 VEPH1 L3MBTL1 VAMP7 FGL2 DCAF4L1 RNF180 ATG4C LIN28B ASB15 CDH9 DDX20 BDP1 DNAL4 SLC46A2
SRPK2 IPMK RAB27A ITGA9 WWP2 TEX30 GCOM1 YWHAB SCML2 PROSER1 SRSF12 SERPINI2 ZNF425 AOC3 RAB3GAP2 VAPB TRIM49D2 RAD21 ACADL CLCA2 BIRC6 KLHL42 TAC1 VPS41 DSCC1
LIG4 PKN2 IL17RA EDEM1 EPPIN PKP2 HERPUD2 CXXC4 RBM3 MARCKS ITGA4 AMDHD1 ZNG1B CLIP1 ZBBX PUS10 CCER1 ELOVL5 PABIR3 MS4A12 IGSF23 RPL22 SLC25A24 CLDN10 UTRN
NUP62CL LAS1L DGKE AADACL3 ZNF721 LPAR6 DCBLD2 CCPG1 XRCC4 TESMIN LYZL2 MAP7D3 IFT81 BAG5 SLC35G2 TSPAN13 ZKSCAN8 MIER1 CEMIP2 MRPL30 TMEM64 AP3B2 PIGK POGK PSME3
PHF6 AP5M1 KRTAP1-5 TRIM49C TRIM3 ATE1 RASGEF1A PKIA SYTL4 PIKFYVE TRIM49 MSRB3 KCNMB2 TRIM48 DBT MED6 ATP8B4 CAP2 WSB2 FAN1 PCDH7 WDR36 HNRNPA1 RFLNB TCHH
PCGF3 CTNNAL1 PTGS2 LAP3 AKR1C2 OLR1 RBAK RND3 CBLN4 AGPAT5 EEF2K FOXJ3 NSF TMEM38B CDS1 PPBP TAF11 HNRNPA0 OIP5 OPHN1 PRKRA UTP11 FCHO2 PCNP PRDX3
NNT NPL ADH1B HMGN1 MRPL35 SPDYE3 MCTP1 ANKEF1 PCLO NRG4 TINAG DYNC2I1 PDE5A RIOK3 HELLS LYRM1 ZW10 C5orf22 BCL10 ZFYVE16 CD44 ODC1 ACTN1 HEMK2 PAQR8
VAT1L TSPAN15 KIF5B GLDN SYNPR RSPH3 PDIK1L PPDPFL TRIP11 SOCS6 GTF2H1 KRTAP4-5 ARPP21 SOX6 ZBTB1 LRRFIP1 TGM7 CAV2 STK17B ADIPOQ RFX2 RFX7 FGD4 TRIM22 ECM2
DDX6 DDX4 COIL HBS1L TRDMT1 EPS15 RBSN TOE1 SLC4A5 FAM135B DCAF12L1 MSRB2 SYTL5 IRS1 C6 ZNF470 HOXB5 PAPPA2 UTY G3BP1 SERPINB9 SLC39A6 ARLN SREK1 CYP7A1
SNX18 C11orf87 MMUT ZNF695 DAZAP1 TNFRSF21 NUBPL SMARCAD1 GRIN3A CAPZA2 STAU2 CTR9 PCGF5 TMEM161B AKIRIN1 DYDC2 VIT MTAP NEMP1 MRPL1 PIK3R1 CLCN6 TOR1AIP1 WDR33 ANKRD40
SLFN11 ST8SIA5 ETFDH PRKDC GYPA MAGOHB TRPC1 KLHL2 HNRNPC OR51E2 TES EDRF1 MMP7 AIF1L C8orf44 METTL8 EMB LGALS8 MRPL43 RNF4 UQCRFS1 THAP10 MAD2L1 ANKRD20A4P NHLRC3
REST PRSS16 ANKRD20A2P ZNF460 FCRL1 OOSP2 ZFHX4 ANKRD20A1 FMO5 AICDA SLITRK4 EIF3J NUFIP2 PLPPR4 RELN RNASEL PSMA3 CDK1 ATP11C CISD1 PRKX KDSR ENPP4 PSIP1 EDEM3
RMI1 RIOX2 DSC3 VHL RRAGD AGL ME2 FBXO21 ENPEP DSTN PLAC8 BKGD DPH6 KLHL9 PALS1 RFWD3 CCNC KLHL17 CD55 ZC3H11A TUBA1B BRAF
